Organism: Xenopus laevis
Source: Alliance of Genome Resources disease annotations
Evidence codes: IEA electronic annotation

Associated genes (2):
- dnmt3a.L (DNA (cytosine-5-)-methyltransferase 3 alpha L homeolog): implicated via orthology, IEA based on DNMT3A (Hsa)
- dnmt3a.S (DNA (cytosine-5-)-methyltransferase 3 alpha S homeolog): implicated via orthology, IEA based on DNMT3A (Hsa)

Disease: Tatton-Brown-Rahman syndrome
A syndromic intellectual disability characterized by tall stature, a distinctive facial appearance, and impaired intellectual development that has material basis in heterozygous mutation in the DNMT3A gene on chromosome 2p23.3.
Identifier: DOID:0112339
Synonyms: DNMT3A overgrowth syndrome; DOS; Tatton-Brown-Rahman overgrowth syndrome; TBRS
Parent terms: is a autosomal dominant disease; is a syndromic intellectual disability; is a syndrome; is a Gigantism; is a Growth Disorders
